Organism: Caenorhabditis elegans
Source: TFLink, small- and large-scale evidence

Targets (4):
- atad-3 (ATPase family AAA domain-containing protein 3)
- nrde-2 (Nuclear exosome regulator NRDE2)
- sre-23 (Serpentine Receptor, class E (Epsilon))
- tasp-1 (TASPase homolog)

Transcription factor: hlh-15 (Helix-loop-helix protein 15)
